P-TEFb complex
Xenopus tropicalis, Gene Ontology annotations

A dimeric positive transcription elongation factor complex b that comprises a cyclin-dependent kinase containing the catalytic subunit, Cdk9, and a regulatory subunit, cyclin T.

Identifier: GO:0070691
Parent terms: is a cyclin/CDK positive transcription elongation factor complex
Aspect: cellular component
Evidence codes: ISS sequence or structural similarity

Genes annotated directly (1):
- cdk9 (cyclin-dependent kinase 9): part of, ISS
